Organism: Rattus norvegicus
Source: Gene Ontology annotations
Aspect: cellular component
Evidence codes: IBA biological aspect of ancestor; ISO sequence orthology; ISS sequence or structural similarity

Genes annotated directly (4):
- Acin1 (apoptotic chromatin condensation inducer 1): part of, IBA; ISO
- Rnps1 (RNA binding protein with serine rich domain 1): part of, ISS; IBA; ISO
- Sap18 (Sin3A associated protein 18): part of, ISO
- Sart3 (spliceosome associated factor 3, U4/U6 recycling protein): part of, IBA

GO term: ASAP complex
A protein complex involved in regulation of mRNA processing and apoptosis. It binds to RNA in a sequence-independent manner and is recruited to the EJC prior to or during the splicing process. In humans the core proteins are RNPS1, SAP18 and ACIN1.
Identifier: GO:0061574
Parent terms: is a protein-containing complex
